PE(22:2(13Z,16Z)/22:2(13Z,16Z))
Homo sapiens, Harmonizome dataset HMDB Metabolites of Enzymes

Link: http://www.hmdb.ca/metabolites/HMDB09569
Set type: metabolite
Association: protein-metabolite associations by manual literature curation
Measurement: association by literature curation

Genes (42):
ABHD4, ATP10A, ATP10B, ATP10D, ATP11A, ATP11B, ATP11C, ATP8A1, ATP8A2, ATP8B1, ATP8B2, ATP8B3, ATP8B4, ATP9A, CEPT1, NAPEPLD, PEBP1, PEBP4, PEMT, PISD, PLA2G10, PLA2G12B, PLA2G1B, PLA2G2D, PLA2G2E,
PLA2G2F, PLA2G3, PLA2G4A, PLA2G4B, PLA2G5, PLA2G6, PLD1, PLD2, PLD3, PLD4, PLSCR1, PLSCR2, PLSCR3, PLSCR4, PLSCR5, PLTP, SELENOI
